# H3K27me3_Brain Mid Frontal Lobe

Organism: Homo sapiens
Source: Harmonizome dataset Roadmap Epigenomics Histone Modification Site Profiles
Set type: histone modification site profile
Association: gene-histone modification site profile associations by modification of histone near gene in cell or tissue
Measurement: histone DNA-binding by ChIP-seq

Genes (388):
ACAN, ACOT12, ACP5, ACSBG1, ACSS3, ACTL6B, ACTL9, ACTR3C, ADAM12, ADAM23, ADAMTSL5, ADGRD1, ADGRG6, ADRA2B, AHNAK, AMIGO2, ANK3, ANKRD18B, ANPEP, ANXA3, AP1B1P1, AP1M2, APOE, ASTN2, B3GAT2,
B3GNT4, BAMBI, BEST2, BHMT, BHMT2, BMP8B, BMPER, BNC2, BPIFB1, BTN1A1, C12orf42, C1QTNF12, C5orf52, CA12, CACNA1G, CADPS, CALML6, CAMK2N2, CAMKV, CAMSAP3, CAV1, CAV2, CCDC102A, CCDC3, CCL16,
CCN2, CCND1, CCT8L2, CD177, CD244, CD300C, CD34, CD52, CDC27, CDCA7L, CDKN2B, CDX1, CECR3, CELSR1, CHL1, CHST8, CIDEA, CLDN18, CLDN9, CLEC3A, CMKLR2, CNR2, COL1A2, COL21A1, COL24A1,
CR2, CRACDL, CRACR2A, CRX, CST9L, CXCR1, CXCR4, CYB5R2, CYGB, CYP4F22, DCANP1, DCD, DCHS1, DCSTAMP, DDAH1, DDN, DEFB134, DEFB136, DGAT2, DGKK, DIRAS3, DKKL1, DMGDH, DMRT1, DOC2B,
DOCK10, DPEP1, DPF3, DUOX2, DUOXA2, DUSP22, E2F8, ECEL1, EGF, EGFL6, ERBB3, EVC2, EXPH5, FBLIM1, FBLL1, FBXL16, FBXL7, FCRL6, FGD5, FGF4, FIGLA, FOXQ1, FXYD6, FXYD6-FXYD2, GABRG3,
GALR1, GALR3, GAREM2, GARIN4, GHRH, GIPC3, GJA3, GJC1, GLT1D1, GLYATL1, GNG13, GPR149, GPR153, GPR39, GRB14, GREB1L, GRIN1, GRIN2A, GRK1, GRM6, HAP1, HAS2, HES7, HMCN1, HORMAD2,
HR, HS3ST1, HS6ST3, HTR1B, HTR2C, HTRA3, IFNLR1, IL12RB2, IL17A, IL17C, IL1RAPL2, IL22RA1, ILDR1, INPP4B, INSC, INSM2, IQCF4P, IQGAP2, ITGA11, ITPRIPL2, IZUMO1R, KCNA4, KCNB1, KCNB2, KCNE3,
KCNH8, KCNS2, KCTD8, KDR, KISS1, KLHL1, KLHL14, KLHL31, KRT36, KRTAP4-11, KRTAP9-3, LCN1, LGALS17A, LHFPL3, LHFPL4, LINC00475, LOC100130238, LOC100506274, LOC100631378, LOC283038, LOC392232, LOC440461, LOC554223, LOC644145, LOC644838,
LOC653486, LOC728989, LRRC25, LRRC4B, LRRC61, LRRK1, LRRN4, LYZL4, MAL2, MATN4, MCHR2, MCOLN2, MDGA2, MEGF10, MFAP2, MFSD2B, MIAT, MIR1283-1, MIR135A2, MIR146B, MIR148A, MIR190B, MIR31HG, MIR329-1, MIR34C,
MIR3690, MIR4436A, MIR4497, MIR4533, MIR4752, MIR539, MIR596, MIR758, MIR889, MME, MMP10, MMP12, MS4A1, MTNR1B, MTUS1, MYO1H, MYO5C, NANOG, NCAN, NDN, NDNF, NEUROG3, NFATC2, NKX2-4, NKX2-5,
NPHS2, NPNT, NPPB, NPW, NRP2, NUP210P1, OCLN, OPRK1, OR2S2, OR2W5, OR56A4, OSMR, P4HA3, PABPC4L, PADI3, PALD1, PALMD, PAWR, PCDH17, PCDH7, PCDHB1, PCDHGC5, PCOLCE2, PCP4L1, PDGFRA,
PF4, PGF, PGGHG, PGLYRP3, PIANP, PIK3AP1, PIK3CD, PITPNM3, PLAC9, PLEKHA7, PNMT, POU3F2, PRR29, PRR35, PRSS41, PRSS8, PSKH2, PSTPIP2, PTGER4, PTGIS, PYCR1, RAB11FIP1, RAB11FIP4, RAB3B, RAET1G,
RASL12, RBFOX1, REREP3, RGS22, RNF207, ROBO2, ROCK1P1, RPRML, RUFY4, RXRG, SACK1C, SALL2, SBSN, SCGB1C1, SCNN1B, SCUBE3, SDR42E1, SERPINA10, SERPINB11, SERTM1, SFRP5, SGCZ, SH2D1B, SHISAL2B, SIM1,
SLC13A2, SLC15A1, SLC27A2, SLC37A2, SLC38A8, SLC43A3, SLC6A20, SLC6A6, SLC6A7, SLC7A14, SLC8A2, SLFN11, SLIT2, SMO, SMTNL2, SNED1, SNX22, SPHKAP, SPRR2D, ST6GALNAC2, ST8SIA4, SUSD1, SYBU, SYNPR, SYT17,
TACR3, TAFA2, TBX20, TBXT, TCF24, TCHH, TGFB1, THBS2, TLCD3B, TLL1, TLR2, TMEFF2, TMEM132D, TMEM145, TMEM255B, TNC, TNFRSF19, TNFSF9, TNK1, TNS3, TOR4A, TRIM67, TRPA1, TRPM3, TRPV4,
TSLP, TSPAN11, TTBK1, TTC9B, TUBB3, UGT8, UNC5D, UPK2, WNT2, WWTR1-AS1, YPEL4, ZNF232, ZNF385B
